# PMC3783819 F3

Organism: Homo sapiens
Source: Enrichr library PFOCR Pathways 2023
Set type: genes read from a pathway figure of a published paper
Resource: https://pfocr.wikipathways.org/

Genes (15):
GRB2, IGF1R, MET, HGF, RELA, SMAD2, GAB2, MYC, IGF1, CXCL1, MMP2, CD44, EGF, STAT3, EGFR

Study: PMC3783819
